Organism: Homo sapiens
Source: miEAA, NPInter mature

microRNAs (16):
hsa-miR-517b-3p hsa-miR-504-5p hsa-miR-3199 hsa-miR-148b-3p hsa-miR-1278 hsa-miR-345-5p hsa-miR-22-3p hsa-miR-449b-3p hsa-miR-1915-3p hsa-miR-1205 hsa-miR-1266-5p hsa-miR-513a-3p hsa-miR-598-3p hsa-miR-205-3p hsa-miR-3157-5p hsa-miR-1286

microRNA set: BTN2A1
